attachment of mitotic spindle microtubules to kinetochore
Aspergillus nidulans FGSC A4, Gene Ontology annotations

The cellular process in which spindle microtubules become physically associated with the proteins making up the kinetochore complex in mitosis.

Identifier: GO:0051315
Synonyms: attachment of spindle microtubules to kinetochore involved in mitosis; attachment of spindle microtubules to kinetochore involved in mitotic sister chromatid segregation; attachment of spindle microtubules to mitotic chromosome
Parent terms: is a attachment of spindle microtubules to kinetochore; is a mitotic cell cycle process; part of mitotic metaphase chromosome alignment
Child terms with annotated genes: mitotic sister chromatid biorientation (9)
Aspect: biological process
Evidence codes: IBA biological aspect of ancestor; IEA electronic annotation

Genes annotated directly (3):
- alpA (protein alpA): involved in, IEA
- ANIA_04265 (condensin subunit BRN1): involved in, IEA
- ndc80: involved in, IBA; IEA

Genes annotated directly: involved in, IBA (5):
- ANIA_04804 (uncharacterized protein)
- ANIA_00696 (coiled-coil domain-containing protein MAD1)
- ANIA_07048 (putative chromosome segregation protein (Pcs1))
- ANIA_05115 (Cupin domain protein)
- nuf2 (kinetochore-associated Ndc80 complex subunit NUF2)

Further genes annotated to more specific terms (8):
- ANIA_00143 (DASH complex subunit DAD3 family protein)
- ANIA_02686 (DASH complex subunit DAD1)
- ANIA_03710 (DASH complex subunit DAM1)
- ANIA_04612 (DASH complex subunit SPC19)
- ANIA_04961 (DASH complex subunit DUO1)
- ANIA_05815 (aurora family serine/threonine-protein kinase)
- ANIA_08719 (DASH complex subunit HSK3 family protein)
- ANIA_11344 (DASH complex subunit DAD4)
